# Ziprasidone

Organism: Homo sapiens
Source: Harmonizome dataset HMDB Metabolites of Enzymes
Set type: metabolite
Association: protein-metabolite associations by manual literature curation
Measurement: association by literature curation

A piperazine compound having 1,2-benzothiazol-3-yl- and 2-(6-chloro-1,3-dihydro-2-oxindol-5-yl)ethyl substituents attached to the nitrogen atoms. (Chemical Entities of Biological Interest Ontology, CHEBI_10119)

Genes (30):
ADRA1A, ADRA1B, ADRA2A, ADRA2B, ADRA2C, CHRM1, CHRM2, CHRM3, CHRM4, CHRM5, CYP1A2, CYP2D6, CYP3A4, CYP3A5, CYP3A7, DRD1, DRD2, DRD3, DRD4, DRD5, HRH1, HTR1A, HTR1B, HTR1D, HTR1E,
HTR2A, HTR2C, HTR3A, HTR6, HTR7

Link: http://www.hmdb.ca/metabolites/HMDB14391
